Gene list: PMC3470785-NIHMS377161-supplement-14.pdf-334-ZNF496 ZNF496
Species: Homo sapiens
Database: Enrichr library Rummagene transcription factors
Study: PMC3470785
Set type: gene sets mined from supplementary tables of open-access papers
Resource: https://rummagene.com/

Genes (26):
DNAJC19, TWSG1, RBBP4, ABHD2, COA5, GID8, PM20D2, VSIR, BTBD6, DOCK7, ZDHHC20, PTEN, PABIR2, GFM2, ZNF275, ZYG11B, DTX3L, GATAD2B, CCDC32, RPUSD4, PKDCC, TMEM87B, NCOA7, MTERF2, DDX54,
TSPAN5
